Organism: Mus musculus
Source: Gene Ontology annotations
Aspect: biological process
Evidence codes: IBA biological aspect of ancestor; IMP mutant phenotype

Genes annotated directly (3):
- Chek2 (checkpoint kinase 2): involved in, IBA
- Tsnax (translin-associated factor X): involved in, IMP PMID:26096928
- Zfp830 (zinc finger protein 830): acts upstream of or within, IMP (occurs in crypt of lieberkuhn) PMID:23213458

Further genes annotated to more specific terms (70):
Abraxas1, Atf2, Atm, Babam1, Babam2, Blm, Brca1, Brcc3, Brcc3dc, Brsk1, Ccnd1, Ccng1, Cdc14b, Cdk1, Cdk5rap3, Cdkn1a, Chek1, Clspn, Creb3l1, D7Ertd443e, Dgkz, Donson, Dtl, Eme1, Eme2,
Fancd2, Fbxo31, Foxn3, Foxo4, Fzr1, Gigyf2, Hus1, Hus1b, Ier3, Mbd4, Mbtps1, Mbtps2, Mre11a, Mrnip, Msh2, Muc1, Mus81, Nbn, Nek11, Nop53, Plk1, Prkdc, Rad17, Rad9a, Rad9b,
Rfwd3, Rint1, Rpa2, Rps27l, Sde2, Syf2, Taok1, Taok2, Taok3, Ticrr, Timeless, Tipin, Topbp1, Trex1, Triap1, Trim39, Trp53, Uimc1, Wac, Xpc

GO term: mitotic DNA damage checkpoint signaling
A signal transduction process involved in mitotic DNA damage checkpoint.
Identifier: GO:0044773
Synonyms: intracellular signaling cascade involved in mitotic DNA damage checkpoint; mitotic DNA damage checkpoint; signal transduction involved in mitotic DNA damage checkpoint
Parent terms: is a DNA damage checkpoint signaling; is a mitotic DNA integrity checkpoint signaling
Child terms with annotated genes: mitotic G2 DNA damage checkpoint signaling (41); mitotic G1 DNA damage checkpoint signaling (15); mitotic intra-S DNA damage checkpoint signaling (17)
